Organism: Homo sapiens
Source: Enrichr library PFOCR Pathways 2023
Set type: genes read from a pathway figure of a published paper
Resource: https://pfocr.wikipathways.org/

Genes (9):
FOS G6PD G6PDX JUN MAK NLRP3 SOD1 SOD3 TLR4

Set: PMC6854078 F8
Study: PMC6854078
